Organism: Homo sapiens
Source: miEAA, miRTarBase mature

microRNAs (11):
hsa-miR-106a-5p, hsa-miR-1277-5p, hsa-miR-149-5p, hsa-miR-17-5p, hsa-miR-190a-3p, hsa-miR-210-3p, hsa-miR-375-3p, hsa-miR-4652-3p, hsa-miR-4743-3p, hsa-miR-5011-5p, hsa-miR-615-3p

microRNA set: SIPA1L3
